# Plasmacytoid dendritic cell, Undefined

Organism: Homo sapiens
Source: CellMarker 2.0
Tissue: Undefined
Condition: normal

Marker genes (10):
- CLEC4C (C-type lectin domain family 4 member C): reported as CD303; company (PMID )
- IRF8 (interferon regulatory factor 8): company (PMID )
- NRP1 (neuropilin 1): reported as CD304; company (PMID )
- CD287: company (PMID )
- TCF4 (transcription factor 4): reported as E2-2; company (PMID )
- IL3RA (interleukin 3 receptor subunit alpha): reported as CD123; company (PMID )
- TLR3 (toll like receptor 3): reported as CD283; company (PMID )
- CLEC9A (C-type lectin domain containing 9A): reported as CD370; company (PMID )
- TLR9 (toll like receptor 9): reported as CD289; company (PMID )
- LILRA4 (leukocyte immunoglobulin like receptor A4): reported as CD85g; company (PMID )

Cell Ontology: CL:0000784
